microRNA set: GO0046005 positive regulation of circadian sleep wake cycle rem sleep
Species: Homo sapiens
Database: miEAA, miRWalk GO mature

microRNAs (2):
hsa-miR-335-5p hsa-miR-148b-3p
